# neuroaxonal dystrophy

Organism: Rattus norvegicus
Source: Alliance of Genome Resources disease annotations
Evidence codes: IEA electronic annotation

A nonspecific term referring both to the pathologic finding of swelling of distal portions of axons in the brain and to disorders which feature this finding. Neuroaxonal dystrophy is seen in various genetic diseases, vitamin deficiencies, and aging. Infantile neuroaxonal dystrophy is an autosomal recessive disease characterized by arrested psychomotor development at 6 months to 2 years of age, ataxia, brain stem dysfunction, and quadriparesis. Juvenile and adult forms also occur. Pathologic findings include brain atrophy and widespread accumulation of axonal spheroids throughout the neuroaxis, peripheral nerves, and dental pulp. (From Davis & Robertson, Textbook of Neuropathology, 2nd ed, p927)

Associated genes (3):
- Borcs7 (BLOC-1 related complex subunit 7): implicated via orthology, IEA based on Borcs7 (Mmu)
- Naga (alpha-N-acetylgalactosaminidase): implicated via orthology, IEA based on NAGA (Hsa)
- Pla2g6 (phospholipase A2 group VI): implicated via orthology, IEA based on PLA2G6 (Hsa)

Further genes annotated to more specific terms (32):
Ftl1l1 Wdr45 Pank3 C1h19orf12 Ftl1 Ftl1-ps14 LOC102549852 Pank2 LOC100360087 Sncg Ftl1l2 Tango2 Wipi1 Pank1 Ftl1l5 Pank4 Ppcdc Ndufab1 LOC100362384 Folr1 Reps1 Csf1r Crat Dcakd Fth1-ps5
Ftl1l7 Wipi2 Fth1 Sncb Coasy Snca Ftl1l6

Identifier: DOID:2367
Synonyms: adult neuroaxonal dystrophy; juvenile neuroaxonal dystrophy; late infantile neuroaxonal dystrophy; neuroaxonal dystrophies
Parent terms: is a cerebral degeneration
Child terms with annotated genes: cerebral folate receptor alpha deficiency (1); CSF1R-related brain malformation and osteopetrosis (1); TANGO2-related metabolic encephalopathy and arrythmias (1); neurodegeneration with brain iron accumulation (30); Schindler disease type 1 (1)
